Gene list: Sideroblastic anemia acquired
Species: Homo sapiens
Database: Enrichr library Rare Diseases GeneRIF Gene Lists
Set type: genes associated with a disease
Resource: https://www.ncbi.nlm.nih.gov/gene/about-generif

Genes (9):
ABCB7, SF3B1, SLC19A2, GLRX5, PUS1, SLC25A38, ALAS2, JAK2, SLC40A1
